# neurooculocardiogenitourinary syndrome

Organism: Xenopus tropicalis
Source: Alliance of Genome Resources disease annotations
Evidence codes: IEA electronic annotation

A syndrome characterized by impaired growth and anomalies of the ocular, craniofacial, neurologic, cardiovascular, genitourinary, skeletal, and gastrointestinal systems that has material basis in heterozygous mutation in the WDR37 gene on chromosome 10p15.3.

Associated genes (1):
- wdr37 (WD repeat domain 37): implicated via orthology, IEA based on WDR37 (Hsa), Wdr37 (Dme)

Identifier: DOID:0111675
Synonyms: NOCGUS
Parent terms: is a autosomal dominant disease; is a syndrome
